microRNA set: BUB3
Species: Homo sapiens
Database: miEAA, NPInter mature

microRNAs (78):
- hsa-miR-181a-2-3p
- hsa-miR-4325
- hsa-miR-136-3p
- hsa-miR-323b-3p
- hsa-miR-493-3p
- hsa-miR-30a-3p
- hsa-miR-3145-3p
- hsa-miR-3150a-3p
- hsa-miR-374b-3p
- hsa-miR-18a-3p
- hsa-miR-514b-3p
- hsa-miR-3065-3p
- hsa-miR-410-3p
- hsa-miR-942-5p
- hsa-miR-130b-3p
- hsa-miR-656-3p
- hsa-miR-219a-2-3p
- hsa-miR-514a-3p
- hsa-miR-450b-3p
- hsa-miR-615-3p
- hsa-miR-527
- hsa-miR-18b-3p
- hsa-miR-3120-3p
- hsa-miR-195-3p
- hsa-miR-377-3p
- hsa-miR-561-3p
- hsa-miR-421
- hsa-miR-374a-3p
- hsa-miR-657
- hsa-miR-513a-3p
- hsa-miR-218-2-3p
- hsa-miR-331-3p
- hsa-miR-889-3p
- hsa-miR-10a-3p
- hsa-miR-29b-1-5p
- hsa-miR-30e-3p
- hsa-miR-107
- hsa-miR-3163
- hsa-miR-944
- hsa-miR-205-3p
- hsa-miR-186-3p
- hsa-miR-4272
- hsa-miR-302d-3p
- hsa-miR-196a-3p
- hsa-miR-4292
- hsa-miR-616-3p
- hsa-miR-548x-3p
- hsa-miR-4308
- hsa-miR-369-3p
- hsa-miR-335-3p
- hsa-miR-518a-3p
- hsa-miR-877-3p
- hsa-miR-607
- hsa-miR-767-3p
- hsa-miR-216a-3p
- hsa-miR-16-2-3p
- hsa-miR-29b-2-5p
- hsa-miR-545-3p
- hsa-miR-302b-3p
- hsa-miR-380-3p
- hsa-miR-302a-3p
- hsa-miR-590-3p
- hsa-miR-142-3p
- hsa-miR-885-3p
- hsa-miR-633
- hsa-miR-373-3p
- hsa-miR-499a-3p
- hsa-miR-587
- hsa-miR-30d-3p
- hsa-miR-549a-3p
- hsa-miR-183-3p
- hsa-miR-340-3p
- hsa-miR-103a-2-5p
- hsa-miR-670-3p
- hsa-miR-548d-3p
- hsa-miR-744-3p
- hsa-miR-196b-3p
- hsa-miR-4282
